Reduced hepatic N-acetylglutamate synthase activity
Homo sapiens, Human Phenotype Ontology gene annotations

Concentration or activity of N-acetylglutamate synthase in liver tissue below the lower limit of normal.

Identifier: HP:6000161
Parent terms: is a Abnormal liver enzyme activity or concentration

Genes with this phenotype in their diseases (1):
- NAGS (N-acetylglutamate synthase): hyperammonemia due to N-acetylglutamate synthase deficiency (OMIM:237310, 1/1)
